HRAS OVEREXPRESSION 2X DOWN
Homo sapiens, SignatureDB (Staudt laboratory)

Genes (78):
ABCA1, ADAMTS15, ADAMTS5, AHNAK2, ARHGEF9, BCL6, CYREN, CASP1, CCNL1, COL12A1, COL27A1, CYP1B1, CYP2R1, DDX17, DKK3, DLL1, DNAJC6, EFNA5, EPHA4, TENT5B, FBXO9, FGFR2, FN1, GAS1, GLCCI1, GRHL2, H1-4, H2AC6, HMGN3, HNRNPH1, HOXC6, IRX2, KANK4, C2CD5, MTCL1, LATS1, LGALS8, LOC100132999, LOC100288911, LOC150381, LOC203274, LOC400931, LRIG3, LYN, MALAT1, MBNL2, MDH1, MED25, MID1, KMT2C, MTUS1, NFIB, NR6A1, PALMD, PDGFA, PIAS1, PMS2P2, PRSS1, RBMS3, RNF152, RUNX1, SERPINB3, SKP2, SRRM2, STAG3L1, TCF7L2, TGFB2, TMTC3, TNRC6B, TPM1, TRIM22, TTC8, VANGL2, XIST, ZKSCAN8, ZNF608, ZNF827, ZNF862
